Organism: Caenorhabditis elegans
Source: Alliance of Genome Resources curated wild-type expression

Genes expressed here (9):
- acdh-1 (Short/branched chain specific acyl-CoA dehydrogenase, mitochondrial): (embryo Ce, RNA in situ) PMID:32550343
- elt-7 (Transcription factor elt-7): (Nematoda Life Stage, in situ reporter) PMID:21854766
- end-1 (GATA-type domain-containing protein): (Nematoda Life Stage, in situ reporter) PMID:15737937
- end-3 (GATA-type domain-containing protein): (Nematoda Life Stage, in situ reporter) PMID:15737937
- kynu-1 (Kynureninase): (embryo Ce, in situ reporter) PMID:31177094; (L1 larva Ce, in situ reporter) PMID:31177094
- nhr-57 (Nuclear hormone receptor family member nhr-57): (Nematoda Life Stage, in situ reporter) PMID:21854766
- pax-3 (Paired box protein 3 homolog): (Nematoda Life Stage, in situ reporter) PMID:21854766
- ref-1 (Regulator of fusion ref-1): (Nematoda Life Stage, in situ reporter) PMID:21854766
- sem-2 (Transcription factor sem-2): (Nematoda Life Stage, in situ reporter) PMID:21307099

Further genes annotated to more specific terms (48):
- nhr-2 (Nuclear hormone receptor family member nhr-2)
- tbx-8 (T-box transcription factor tbx-8)
- nit-1 (CN hydrolase domain-containing protein)
- lin-12 (lin-12/Notch intracellular domain)
- gld-1 (Female germline-specific tumor suppressor gld-1)
- srh-2 (G protein-coupled receptor;Serpentine Receptor, class H)
- smp-1 (Sema domain-containing protein;Semaphorin-1A)
- skn-1 (BZIP domain-containing protein;Protein skinhead-1)
- sdz-1 (Skn-1 dependent zygotic transcript 1 protein)
- apx-1 (Anterior pharynx in excess protein 1;Delta-like protein;EGF-like domain-containing protein)
- sdz-4 (F-box domain-containing protein)
- mrg-1 (Mortality factor related protein 1)
- med-1 (GATA-type domain-containing protein)
- ftt-2 (14-3-3 domain-containing protein;14-3-3-like protein 2)
- elt-2 (Transcription factor elt-2)
- sdz-36 (SKN-1 Dependent Zygotic transcript)
- nhr-79 (Nuclear hormone receptor family member nhr-79;Nuclear receptor domain-containing protein)
- sdz-26 (SKN-1 Dependent Zygotic transcript)
- hlh-2 (Helix-loop-helix protein hlh-2)
- wrm-1 (Armadillo repeat-containing protein wrm-1)
- mes-1 (Protein mes-1)
- pha-4 (Defective pharyngeal development protein 4)
- hlh-28 (BHLH domain-containing protein)
- unc-32 (V-type proton ATPase 116 kDa subunit a 1)
- rsks-1 (Ribosomal protein S6 kinase beta)
- wee-1.1 (Membrane-associated tyrosine- and threonine-specific cdc2-inhibitory kinase wee-1.1)
- sun-1 (Sun domain-containing protein 1)
- sdz-31 (SKN-1 Dependent Zygotic transcript)
- sdz-33 (F-box associated domain-containing protein sdz-33)
- tlp-1 (Zinc finger protein tlp-1)
- hlh-29 (BHLH domain-containing protein)
- B0228.7 (S-methyl-5'-thioadenosine phosphorylase)
- lit-1 (Serine/threonine kinase NLK)
- gid-2 (RING-Gid-type domain-containing protein)
- med-2 (GATA-type domain-containing protein)
- mes-3 (Polycomb protein mes-3)
- mrck-1 (Serine/threonine-protein kinase mrck-1;non-specific serine/threonine protein kinase)
- pal-1 (Homeobox protein pal-1)
- tbx-9 (T-box transcription factor tbx-9)
- gsr-1 (Glutathione reductase, mitochondrial)
- inx-3 (Innexin-3)
- sdz-23 (EGF-like domain-containing protein)
- ceh-13 (Homeobox protein ceh-13)
- scc-1 (Sister chromatid cohesion protein 1)
- F22B7.9 (uncharacterized protein)
- F53H8.3 (Major facilitator superfamily (MFS) profile domain-containing protein)
- unc-40 (Netrin receptor unc-40)
- plp-1 (Transcriptional activator plp-1)

Structure: E lineage cell
A cell that is the E blast cell or is a lineal descendant of E.
Identifier: WBbt:0005208
Parent terms: is a Cell
Child terms with annotated genes: E (34); Eplpp (4); Ealaa (4); Earaa (4); Epl (12); Eala (10); Eara (10); Eprpp (4); Epra (11); Ear (12); Eal (11); Eplp (11); Eprp (12); Ealp (10); Epr (14); Ep (38); Earp (11); Epla (10); Ea (36)
